GO term: basolateral plasma membrane
Species: Caenorhabditis elegans
Database: Gene Ontology annotations
Description: The region of the plasma membrane that includes the basal end and sides of the cell. Often used in reference to animal polarized epithelial membranes, where the basal membrane is the part attached to the extracellular matrix, or in plant cells, where the basal membrane is defined with respect to the zygotic axis.
Identifier: GO:0016323
Parent terms: is a plasma membrane region; part of basal plasma membrane
Aspect: cellular component
Evidence codes: EXP inferred from experiment; IBA biological aspect of ancestor; IC inferred by curator; IDA direct assay; IEA electronic annotation

Genes annotated directly (32):
- aqp-1 (Aquaporin): is active in, IBA | located in, IDA PMID:17229810
- orai-1 (Protein orai): located in, IDA PMID:17218360
- pbo-4 (Na(+)/H(+) exchanger protein 7): located in, IDA PMID:12021279; IDA PMID:18191228; IEA
- lin-18 (Inactive tyrosine-protein kinase RYK): located in, EXP PMID:32053105; IEA
- sup-17 (Disintegrin and metalloproteinase domain-containing protein 10 homolog): located in, EXP PMID:28068334; IEA
- alx-1 (Apoptosis-linked gene 2-interacting protein X 1): located in, IDA PMID:21183797
- slcf-1 (MFS domain-containing protein): located in, IDA (part of intestinal cell) PMID:21040400
- toca-1 (Transducer of Cdc42-dependent actin assembly protein 1 homolog): located in, EXP PMID:19798448; EXP PMID:25775511; IEA
- tsp-14 (Tetraspanin-14): located in, EXP PMID:35089916; IEA
- cnnm-1 (Metal transporter cnnm-1): located in, IDA PMID:27564576; IEA
- mrp-5 (Multidrug resistance-associated protein 5): is active in, IC (part of intestinal cell) PMID:29562169 | located in, EXP PMID:24836561; IEA
- abts-2 (Bicarbonate transporter-like transmembrane domain-containing protein): is active in, IBA | located in, IDA PMID:15814591
- sulp-8 (STAS domain-containing protein): located in, IDA PMID:15814591
- cdf-1 (Cation diffusion facilitator family protein 1;Zinc transporter 1): located in, EXP PMID:12015965; IDA (part of intestinal cell) PMID:23717214; IEA
- num-1 (Numb-related protein 1;PID domain-containing protein): located in, IDA PMID:18493060
- lgl-1 (Lethal giant larvae homologue 2 domain-containing protein): located in, IDA (part of intestinal cell; part of seam cell) PMID:27506200
- itx-1 (InTestinal NeureXin-like): located in, IDA PMID:21055481
- sulp-2 (STAS domain-containing protein): located in, IDA PMID:15814591
- cnt-1 (ANK_REP_REGION domain-containing protein;Arf-GAP with coiled-coil, ANK repeat and PH domain-containing protein 2;Truncated cnt-1): located in, IDA PMID:22869721; IEA
- fdgt-1 (Facilitated glucose transporter protein 1): located in, EXP PMID:23826391; IEA
- let-413 (PDZ domain-containing protein;Protein Scribble homolog let-413): located in, IDA PMID:10878806; EXP PMID:14578922; IDA (part of intestinal cell; part of seam cell) PMID:27506200; IEA
- cdh-3 (Cadherin-3): located in, EXP PMID:15960981; IEA
- let-23 (Receptor tyrosine-protein kinase let-23;receptor protein-tyrosine kinase): located in, EXP PMID:10359617; EXP PMID:32053105; IDA PMID:9753323; IEA
- tat-1 (Phospholipid-transporting ATPase tat-1): located in, IDA PMID:18939953
- arf-6 (ADP-ribosylation factor 6): located in, IDA PMID:22869721
- cnnm-3 (Metal transporter cnnm-3): located in, IDA PMID:27564576; IEA
- unc-64 (Syntaxin-1A homolog): located in, IDA PMID:9614171
- pat-3 (Integrin beta pat-3): located in, EXP PMID:28135265; EXP PMID:32053105; IEA
- tsp-21 (Tetraspanin-21): located in, IDA (part of intestine) PMID:25978409; IEA
- vang-1 (Vang-like protein): located in, IDA PMID:20004187
- zmp-1 (Matrix metalloproteinase-A): located in, EXP PMID:15960981; IEA
- mig-14 (Protein wntless homolog): located in, IDA (part of intestinal cell) PMID:26115433

Genes annotated directly: is active in, IBA (14):
Y32F6B.1, K02G10.5, F21G4.1, aqp-7, Y70G10A.3, aqp-2, F47E1.4, F47E1.2, frm-2, aqp-8, aqp-3, F53B1.8, dsc-4, abts-3

Genes annotated directly: located in, IEA (5):
- unc-2 (Voltage-dependent calcium channel type A subunit alpha-1)
- slc-17.1 (Sialin)
- lin-7 (Protein lin-7 homolog)
- kqt-3 (Potassium voltage-gated channel subfamily KQT member 1)
- egl-19 (Voltage-dependent L-type calcium channel subunit alpha)
